Compound: TYRPHOSTIN A9
Species: Homo sapiens
Database: Probes & Drugs

Targets (29):
- HSD17B10 (hydroxysteroid 17-beta dehydrogenase 10): biochemical pActivity 4.7
- CYP2C9 (cytochrome P450 family 2 subfamily C member 9): biochemical pActivity 7.5
- MEN1 (menin 1): biochemical pActivity 4.78
- NFKB1 (nuclear factor kappa B subunit 1): biochemical pActivity 5.0
- TGR: biochemical pActivity 5.3
- GMNN (geminin DNA replication inhibitor): biochemical pActivity 6.8
- PMP22 (peripheral myelin protein 22): biochemical pActivity 5.57
- CYP2C19 (cytochrome P450 family 2 subfamily C member 19): biochemical pActivity 5.1
- MTOR (mechanistic target of rapamycin kinase): cellular pActivity 5.5
- CYP1A2 (cytochrome P450 family 1 subfamily A member 2): biochemical pActivity 5.0
- HPGD (15-hydroxyprostaglandin dehydrogenase): biochemical pActivity 4.65
- THPO (thrombopoietin): biochemical pActivity 5.8
- BLM (BLM RecQ like helicase): biochemical pActivity 4.6
- LEF: biochemical pActivity 5.9
- ALOX15 (arachidonate 15-lipoxygenase): biochemical pActivity 5.4
- MAPT (microtubule associated protein tau): biochemical pActivity 4.7
- TSHR (thyroid stimulating hormone receptor): biochemical pActivity 6.1
- CHRM1 (cholinergic receptor muscarinic 1): biochemical pActivity 6.78
- KMT2A (lysine methyltransferase 2A): biochemical pActivity 4.78
- ALDH1A1 (aldehyde dehydrogenase 1 family member A1): biochemical pActivity 4.75
- TP53 (tumor protein p53): biochemical pActivity 5.0
- HIF1A (hypoxia inducible factor 1 subunit alpha): biochemical pActivity 6.9
- FFP: biochemical pActivity 4.25
- NPSR1 (neuropeptide S receptor 1): biochemical pActivity 5.2
- RECQL (RecQ like helicase): biochemical pActivity 4.5
- CYP3A4 (cytochrome P450 family 3 subfamily A member 4): biochemical pActivity 5.5
- LMNA (lamin A/C): biochemical pActivity 5.2
- FTL (ferritin light chain): biochemical pActivity 4.65
- AMPC: biochemical pActivity 5.15
